microRNA set: signal complex assembly (GO:0007172)
Species: Homo sapiens
Database: miEAA, GO Annotations indirect mature

microRNAs (111):
hsa-miR-122b-5p, hsa-miR-1237-5p, hsa-miR-124-3p, hsa-miR-1249-5p, hsa-miR-1255a, hsa-miR-1255b-5p, hsa-miR-1277-5p, hsa-miR-128-3p, hsa-miR-135a-5p, hsa-miR-137-3p, hsa-miR-139-3p, hsa-miR-142-3p, hsa-miR-145-5p, hsa-miR-190a-3p, hsa-miR-203a-3p, hsa-miR-205-5p, hsa-miR-212-3p, hsa-miR-221-3p, hsa-miR-23b-3p, hsa-miR-26b-3p, hsa-miR-27b-5p, hsa-miR-296-3p, hsa-miR-3065-5p, hsa-miR-31-5p, hsa-miR-3123,
hsa-miR-3135b, hsa-miR-3155a, hsa-miR-3155b, hsa-miR-3165, hsa-miR-3180, hsa-miR-3180-3p, hsa-miR-3191-5p, hsa-miR-3196, hsa-miR-335-5p, hsa-miR-337-5p, hsa-miR-33a-5p, hsa-miR-33b-5p, hsa-miR-34a-5p, hsa-miR-3621, hsa-miR-3652, hsa-miR-3691-5p, hsa-miR-377-5p, hsa-miR-3913-3p, hsa-miR-3915, hsa-miR-3928-3p, hsa-miR-4430, hsa-miR-4436a, hsa-miR-4447, hsa-miR-4472, hsa-miR-4488,
hsa-miR-4510, hsa-miR-452-3p, hsa-miR-4525, hsa-miR-4663, hsa-miR-4697-5p, hsa-miR-4700-3p, hsa-miR-4728-3p, hsa-miR-4734, hsa-miR-4742-3p, hsa-miR-4753-5p, hsa-miR-4772-5p, hsa-miR-4779, hsa-miR-4781-5p, hsa-miR-4796-3p, hsa-miR-484, hsa-miR-495-3p, hsa-miR-496, hsa-miR-5000-3p, hsa-miR-5010-5p, hsa-miR-5011-5p, hsa-miR-505-3p, hsa-miR-505-5p, hsa-miR-548a-3p, hsa-miR-548ar-3p, hsa-miR-548az-3p,
hsa-miR-548e-3p, hsa-miR-548f-3p, hsa-miR-548v, hsa-miR-5582-3p, hsa-miR-5683, hsa-miR-5688, hsa-miR-5692b, hsa-miR-5692c, hsa-miR-5693, hsa-miR-574-5p, hsa-miR-6077, hsa-miR-6086, hsa-miR-6090, hsa-miR-6127, hsa-miR-6129, hsa-miR-6130, hsa-miR-6133, hsa-miR-648, hsa-miR-655-5p, hsa-miR-6744-5p, hsa-miR-6759-3p, hsa-miR-6782-3p, hsa-miR-6797-5p, hsa-miR-6816-5p, hsa-miR-6827-5p,
hsa-miR-6846-5p, hsa-miR-6848-5p, hsa-miR-6867-5p, hsa-miR-7159-5p, hsa-miR-7160-5p, hsa-miR-7162-3p, hsa-miR-8077, hsa-miR-877-3p, hsa-miR-92a-2-5p, hsa-miR-92a-3p, hsa-miR-942-5p
